Organism: Homo sapiens
Source: Harmonizome dataset Phosphosite Textmining Biological Term Annotations
Set type: biological term
Association: protein-biological term associations by occurrence of biological term in abstracts of publications describing phosphosite on protein
Measurement: association by text-mining

Genes (47):
DCLRE1C, SMC3, CHEK2, RAG2, XRCC3, BRCA2, PTEN, FOXO4, MRE11, NABP2, PRPF19, ATM, H3C1, UIMC1, NPM1, CHEK1, H2AX, APLF, RPA2, NBN, RAD9A, NSD2, AKT1, MAP3K7, RAD52,
TP53BP1, RBBP8, PNKP, HNRNPU, EGFR, CBX1, XRCC4, POLR2A, HERC2, TP53, MDC1, PRKDC, SP1, ATR, NHEJ1, NFKBIA, RAD51, TRIM28, TDP1, CHUK, SMC1A, REV3L

Gene set: dna-breaks-double-stranded
